GO term: platelet dense granule organization
Species: Xenopus tropicalis
Database: Gene Ontology annotations
Description: A process that is carried out at the cellular level which results in the assembly, arrangement of constituent parts, or disassembly of a platelet dense granule. A platelet dense granule is an electron-dense granule occurring in blood platelets that stores and secretes adenosine nucleotides and serotonin. They contain a highly condensed core consisting of serotonin, histamine, calcium, magnesium, ATP, ADP, pyrophosphate and membrane lysosomal proteins.
Identifier: GO:0060155
Synonyms: platelet dense granule organisation
Parent terms: is a secretory granule organization
Aspect: biological process
Evidence codes: IBA biological aspect of ancestor

Genes annotated directly (1):
- dtnbp1 (dystrobrevin binding protein 1): involved in, IBA
